GO term: C-X-C chemokine receptor CXCR4 signaling pathway
Species: Macaca mulatta
Database: Gene Ontology annotations
Description: The series of molecular signals initiated by a the C-X-C chemokine type 4 receptor on the surface of a cell binding to one of it's physiological ligands, and ending with the regulation of a downstream cellular process, e.g. transcription.
Identifier: GO:0038159
Synonyms: CXCR4 signaling pathway
Parent terms: is a chemokine-mediated signaling pathway
Child terms with annotated genes: CXCL12-activated CXCR4 signaling pathway (3)
Aspect: biological process
Evidence codes: IEA electronic annotation

Genes annotated directly (1):
- LYN (LYN proto-oncogene, Src family tyrosine kinase): involved in, IEA

Further genes annotated to more specific terms (3):
- CXCR4 (C-X-C motif chemokine receptor 4)
- ENTREP1 (endosomal transmembrane epsin interactor 1)
- WBP1L (WW domain binding protein 1 like)
